# ZNF594 (zinc finger protein 594)

Organism: Homo sapiens
Source: ChEA3, ARCHS4 co-expression library
Content: the 300 genes whose expression follows the factor's most closely across public RNA-seq samples

Co-expressed genes (300):
ZNF891 RAB1B TIGD1 NUCB1 GNB2 MARCHF6 ZNF850 GRINA ZNF431 CAPNS1 CHMP4B ZBTB8B SDF4 RAB5C SZRD1 ZNF713 P4HB ZNF37BP ZBTB25 APH1A ZNF793 ZNF774 TMED9 ANXA11 ZNF8
CTDNEP1 FAM221A HCAR1 WDR17 ZNF814 ZNF626 WDR1 RO60 MGAT4B AGO3 PGAP6 CBX5 LAMP1 ISY1-RAB43 MINK1 SSBP2 ZNF426 LRP10 CAPZB INTU LINC02210 TCF23 ANKRD36 ZNF483 PCBP1
OPRD1 ZNF382 LASP1 CA5A GNAI2 ATP6V0C ZBTB37 TEX9 NELFB THAP6 RHOC TLE5 RPAP2 ZBTB7B LHFPL5 ZNF562 MBD5 ZNF708 FAM227A EXOSC6 BAG6 PXN KIR3DX1 ZBTB8A TCEANC2
ZNF506 METTL6 ZNF519 MAGI2 PCDHA4 UPF1 CAPN1 RNFT2 PLEKHM2 GNB1 AP4S1 RER1 ZNF260 SFXN2 RPS6KA4 ZNF675 EFHD2 TFE3 YKT6 AFG2A SPATA6L RAB35 ZYX LYRM7 KCNV1
ZNF587 PRKCSH GRN CSNK1G2 S100A11 ACBD7 GK5 KLF16 BRWD1 ZNF445 KIAA2013 MDM4 TMC2 ZNF253 TNRC6B ZSCAN30 TTC3 MPV17L ESRRA PNPLA6 TRAF7 FZD3 EFCAB6 ZNF43 MCF2L2
BSG OGFR ZNF785 NIBAN2 OLA1P3 BCAS4 CD81 MGAT1 TSLIG3C CCDC90B SHPRH ASB3 TULP4 ABI2 MGA TRIM73 MAPKAPK2 DMAC2L SCAND2P ZNF780B FURIN ARF3 RAD52 ODF2L MPHOSPH9
IFT81 GANAB ZNF91 SBNO2 FGF13 OAZ1 DMTF1 CENPB BAZ2B SUZ12P1 ZNF250 U2AF2 ZNF738 ZNF532 PDZD7 ZNF557 ZNF829 NACC1 PKD1L2 NREP TMEM259 COX18 CATSPERG PPP6R1 RUFY2
FOXL2NB CHD9 PPP5D1P FSIP2 CCDC144A PCBD2 CCDC122 FLII ZDHHC15 TNFRSF1A ZNF100 ZNF737 ICE2 FAM228B TPD52L2 ZFP14 PSPN DCAF16 MOGS LRCH3 TMEM105 MLLT11 WSB1 RRAS CCDC30
POMK ZNF417 ZNF621 ELF4 PPP1R12C MOGAT3 HTN1 RILPL1 OR7D2 TFAP4 APC RPS6KA5 ZNF286B TOR1AIP2 PKN1 CA5B ZNF835 USHBP1 ZMYM6 RUFY3 ZNF383 CLPTM1 TMEM213 PCDHA9 LRIG2
IZUMO2 ZNF674 SANBR TAGLN2 SEC61A1 PPIP5K2 ASPA UBE2Q2P2 GUSBP2 GLB1L3 ARHGDIA ATXN7L3 PCDHB2 KCNB1 ZNF292 CLN5 ACOT11 MARCKSL1P2 GSTA4 RNPEP WDR73 MORN3 MAP2 CANT1 POU5F2
TMBIM1 RXRA USP49 EYS LMF2 DELEC1 STAG3L2 NAPA CYBA KLHL7 NXNL2 DVL1 WDPCP MYO1C PTGR2 XRCC2 DNAJC5 UBE2M GTF2IRD2 GIPC1 PRKACA ACTN4 IRAK1 ZNF716 ADRM1
MVP SRM GALR1 DPYSL2 FER1L5 PPP1R14B RBM28 RPAIN CLTB ZNF124 MYH9 NPFFR1 LMAN2 THAP5 CLASP2 PTBP2 CFAP69 TUT4 TUBA1A CTNNA2 REV3L MAP7D1 ZNF865 SORBS3 ABCA9
